contractile muscle fiber
Bos taurus, Gene Ontology annotations

Fibers, composed of actin, myosin, and associated proteins, found in cells of smooth or striated muscle.

Identifier: GO:0043292
Synonyms: contractile fibre
Parent terms: is a intracellular membraneless organelle; is a supramolecular fiber; part of cytoplasm
Child terms with annotated genes: muscle myosin complex (1); myofibril (153); smooth muscle contractile fiber (4)
Aspect: cellular component
Evidence codes: IBA biological aspect of ancestor; IEA electronic annotation; ISS sequence or structural similarity

Genes annotated directly (2):
- CDK5R1 (cyclin dependent kinase 5 regulatory subunit 1): located in, ISS
- MYL1 (myosin light chain 1): is active in, IBA

Genes annotated directly: located in, IEA (7):
DEK, DES, GJA1, HSPB1, PPP1R12A, SMPX, SMTNL1

Further genes annotated to more specific terms (151):
A0A3Q1MNZ5 ABRA ACTA1 ACTA2 ACTC1 ACTG1 ACTN1 ACTN2 ACTN3 ACTN4 ADPRHL1 AHNAK AKAP4 ANKRD1 ANKRD2 ANKRD23 ARHGEF25 ASB2 ATP2B4 BAG3 BBS5 BMP10 C28H10orf71 CACNA1S CALD1
CALM2 CAPN3 CAVIN4 CFL2 CMYA5 CSRP1 CSRP2 CSRP3 DCTN4 DNAJB4 DNAJB6 DST FBP2 FBXL22 FHL2 FHL3 FKBP1A FKBP1B FXR1 GGPS1 GLRX3 IDO1 IGFN1 ILK ITGB1BP2
JPH1 JPH2 JUP KAT2B KCNN1 KCNN2 KCNN3 KRT19 KY LDB3 LMOD1 LMOD3 LRRC10 LRRC39 MMP2 MTM1 MTMR12 MYBPC3 MYBPHL MYH1 MYH11 MYH13 MYH15 MYH2 MYH4
MYH6 MYH7 MYH7B MYH8 MYL12B MYL2 MYL3 MYL7 MYO18B MYOM1 MYOM2 MYOM3 MYOT MYOZ1 MYOZ2 MYOZ3 MYPN MYZAP NBR1 NEB NEBL NEXN NOS1 NRAP PALLD
PARVA PARVB PDLIM1 PDLIM2 PDLIM3 PDLIM4 PDLIM7 PECAM1 PLEC POLR2M PPP1R12B PPP2R5A PPP3CA PPP3CB PYROXD1 RYR1 RYR2 SCN1A SCN3B SCN5A SCO2 SMN2 SPTBN1 SQSTM1 STUB1
SYNE2 SYNM SYNPO SYNPO2 SYNPO2L TCAP TMOD1 TMOD2 TMOD3 TMOD4 TNNC1 TNNI1 TNNI2 TNNI3 TNNT1 TNNT2 TNNT3 TPM1 TRIM32 TRIM54 TRIM63 TUFT1 TWF1 UNC45B VCL
XIRP2
